Organism: Homo sapiens
Source: Harmonizome dataset HMDB Metabolites of Enzymes
Set type: metabolite
Association: protein-metabolite associations by manual literature curation
Measurement: association by literature curation

Genes (34):
- DGAT1 (diacylglycerol O-acyltransferase 1)
- CETP (cholesteryl ester transfer protein)
- CEL (carboxyl ester lipase)
- APOC3 (apolipoprotein C3)
- MOGAT1 (monoacylglycerol O-acyltransferase 1)
- MGLL (monoglyceride lipase)
- DGAT2 (diacylglycerol O-acyltransferase 2)
- LPL (lipoprotein lipase)
- CD36 (CD36 molecule (CD36 blood group))
- MOGAT3 (monoacylglycerol O-acyltransferase 3)
- LIPC (lipase C, hepatic type)
- PNPLA3 (patatin like domain 3, 1-acylglycerol-3-phosphate O-acyltransferase)
- LIPF (lipase F, gastric type)
- CPT1B (carnitine palmitoyltransferase 1B)
- LIPG (lipase G, endothelial type)
- PNLIPRP1 (pancreatic lipase related protein 1)
- MTTP (microsomal triglyceride transfer protein)
- APOE (apolipoprotein E)
- MOGAT2 (monoacylglycerol O-acyltransferase 2)
- LIPE (lipase E, hormone sensitive type)
- LIPA (lipase A, lysosomal acid type)
- PNLIP (pancreatic lipase)
- P4HB (prolyl 4-hydroxylase subunit beta)
- CES1 (carboxylesterase 1)
- APOA1 (apolipoprotein A1)
- SLC27A1 (solute carrier family 27 member 1)
- APOB (apolipoprotein B)
- PNLIPRP2 (pancreatic lipase related protein 2 (gene/pseudogene))
- APOA5 (apolipoprotein A5)
- PNPLA4 (patatin like domain 4, phospholipase and triacylglycerol lipase)
- PLB1 (phospholipase B1)
- APOA4 (apolipoprotein A4)
- CPT1A (carnitine palmitoyltransferase 1A)
- CPT2 (carnitine palmitoyltransferase 2)

Gene list: TG(24:1(15Z)/14:1(9Z)/24:1(15Z))
Link: http://www.hmdb.ca/metabolites/HMDB52029
